Phenotype: medial forebrain bundle
Species: Danio rerio
Database: ZFIN single-gene phenotypes, by affected structure or process
Description: Tract that originates in the telencephalon lies medial to the lateral forebrain bundle and extends into the diencephalon approaching the posterior tuberal nucleus.  In embryos the tract connects cells in the ventral olfactory bulb to those in the septal area.
Identifier: ZFA:0005111
Synonyms: medial forebrain bundles
Parent terms: is a white matter
Aspect: zebrafish anatomy

Genes whose perturbation gives this phenotype (1):
- kiss2 (kisspeptin 2): (absent) kiss2<tlv10/tlv10> ZDB-PUB-200530-14
